etoposide
Homo sapiens, Harmonizome dataset GeneRIF Biological Term Annotations

A furonaphthodioxole that has formula C29H32O13. (Chemical Entities of Biological Interest Ontology, CHEBI_4911)

Set type: biological term
Association: gene-biological term associations from literature-supported statements describing functions of genes
Measurement: association by literature curation

Genes (54):
ABCC1, ABCG2, AKT1, ANP32B, APIP, AR, ATG5, BCL2, BCL6, BIRC5, BIRC7, CASP2, CASP8, CCNA2, CDK1, CDKN1A, CHEK2, COIL, DIABLO, DNASE1L3, EIF2AK2, ERCC1, GJB1, GJB2, GSTP1,
H2AX, HIF1A, HTRA3, IGF2BP1, JUN, KLK11, KLK5, KMT2A, MAPK1, MAPK14, MAPK3, MCL1, MECOM, MIR101-1, MIR375, NAT1, OBSCN, PTEN, RAD51, RAF1, SLC22A5, SLC9A1, TNFRSF10A, TOP2A, TOP2B,
TP53, TP73, TXNIP, XRCC6
